# BL324 (PMS2)

Organism: Homo sapiens
Source: Harmonizome dataset NURSA Protein Complexes
Set type: protein complex
Association: protein-protein complex associations by identification of protein in complex recovered using IP-MS
Measurement: protein complex by immuno-precipitation followed by mass spectrometry

Genes (297):
SET, DMAP1, PARP4, BRIP1, DSP, PCBP2, HNRNPR, DHX15, PCBP1, ILF2, GNAI2, NPM1, RPL10, MROH2B, ALPI, ANXA1, CCT4, SEPTIN5, SEPTIN11, RPL8, SBF1, RPL15, PRDX1, RACGAP1, KIF23,
AFAP1, RPS8, TPM4, CAPS2, EXOSC8, UBA1, PLEKHG3, PHGDH, PTBP1, PPP1CC, HSP90AB1, PRDX4, GTF2I, RPL7, NT5C2, TKT, PRPF8, HSP90AA1, WAPL, SEPTIN6, ACTA1, PKM, NOLC1, TANC1, THOC7,
PMS2P3, MTMR1, RCN1, KARS1, RPRD2, HNRNPF, THOC3, LIMCH1, TPM2, PMS2, H1-3, SPTAN1, HSPD1, KNL1, AHCY, GART, SMC1A, C4B, FAT1, SLX4IP, SCYL2, MPRIP, DCD, TPM3, ACTG1,
PRKD1, STRAP, MYH9, ACTB, HYOU1, U2AF1, DDX39A, VIM, CAPZB, TPM1, HSF1, BAP1, ACTG2, TUBB6, WDR5, SMN1, CALD1, KPNB1, GEMIN5, AMBRA1, NOP56, UBQLN1, ENO1, ARHGEF17, SVIL,
HSPA1L, LIMA1, RFC5, EEF1A2, EIF4A2, STRN3, SFPQ, SMARCE1, PIH1D2, GOLM1, TCOF1, ZNF839, CAPZA1, NUMA1, XPO1, GRHL2, MMRN1, ACTN3, FTH1, FAN1, PARP1, STAU2, LILRB2, EXOSC6, HSPA8,
TUBA1B, PRKCSH, FHL3, PCDHGA6, MAP4, SSB, SOD2, SEPTIN7, DDX21, ERCC1, MAD1L1, TUBA3E, NUCLEOLIN, HSPA1B, RPL13, DKC1, TUBB, SACK1H, ABLIM1, CACNA1A, SYNE2, ARHGEF2, OSCP1, DDX46, MYO1C,
SEPTIN8, CCT8, SEPTIN10, PRRC2C, SNRNP70, DDX20, HNRNPD, TOP2B, SF3A1, CPSF7, SLX4, RFC3, EXOC6, ZHX2, GAPDH, THOC6, PRPF40A, RPS4X, SPTBN1, EIF2S1, EPS15, LMO7, THOC1, XRCC6, CTTN,
RPS4Y1, ANXA2, PUF60, TRIM25, HNRNPA1, RBM39, TUBB2A, TPI1, IQGAP1, RPL4, YWHAE, HSPA5, RUVBL2, ALYREF, HNRNPK, THOC5, NUDT21, RPSA, DDB1, SEPTIN2, LMNA, PRPF6, HDAC1, DNAH1, TCF20,
RFC2, TMOD3, DDX3Y, SMARCB1, YWHAQ, DDX17, SEPTIN9, RUVBL1, CLASP2, RPLP0, U2AF2, ARPC1B, MYO18A, NFATC2, STRN, ZFR, SF3B3, HCFC1, PGK1, DDX52, TUBB4B, PRPF3, CNOT1, SMARCC2, HNRNPLL,
THOC2, MVP, RPL19, SPIRE2, GEMIN4, RPS3, TOP2A, WASHC2A, HNRNPM, PDCD10, WDCP, RPS6, MATR3, SATB2, RPS27A, TMPO, PRPF19, DHX9, NANS, RPS2, ACTC1, DNAJA1, ZNF462, PRDX2, HNRNPA2B1,
RFC4, MTA2, EEF1A1, TRIP13, ANKRD62, MOB4, CCAR2, HSP90B1, BASP1, EEF1G, ALDOA, ACTN4, CCT2, DDX5, RAN, RPL7A, EIF4A3, ACOXL, SNRNP40, HSPA2, NACA, ACTR2, TAF9B, HSPA6, CHD4,
SNRNP200, AHNAK2, PPP1R12A, LDHB, FOXK2, HSPB1, RPL13A, FLNA, EEF2, YWHAG, MLH1, ERCC4, RBM25, RIF1, TP53BP1, HNRNPU, SLC26A7, API5, TARDBP, RBMXL1, EPG5, EFTUD2
